abnormal meiotic recombination
Schizosaccharomyces pombe, PomBase single-locus phenotype annotations

A cellular process phenotype in which reciprocal meiotic recombination is abnormal. Meiotic recombination is a cellular process in which double strand breaks are formed and repaired through a double Holliday junction intermediate, resulting in the equal exchange of genetic material between non-sister chromatids in a pair of homologous chromosomes.

Identifier: FYPO:0000008
Synonyms: abnormal meiotic DNA recombination; abnormal reciprocal meiotic recombination; DNA recombination defects, meiotic
Parent terms: is a abnormal DNA recombination; is a abnormal meiotic cell cycle process
Child terms with annotated genes: abolished meiotic recombination (3); decreased meiotic recombination (71); increased meiotic recombination (16); decreased meiotic strand displacement (1); abnormal meiotic recombination at silent mating-type cassette (2); abnormal meiotic DNA double-strand break formation (14); decreased meiotic DNA double-strand break formation (6); abolished meiotic DNA double-strand break clipping (1); decreased meiotic DNA double-strand break resection (1); abnormal meiotic recombination double-strand break repair (5); abnormal frequency of meiotic crossover associated with gene conversion (7); increased meiotic double crossover formation (1)

Genes whose perturbation gives this phenotype (2):
- rad54 (DNA repair protein): rhp54-km (amino_acid_mutation, reporter gene assay) PMID:18426916
- mcp6 (horsetail movement protein Hrs1/Mcp6): mcp6delta (deletion, cell growth assay) PMID:16111942

Further genes annotated to more specific terms (83):
- rad50 (DNA repair protein Rad50)
- cig2 (G1/S-specific B-type cyclin Cig2)
- mhf2 (FANCM-MHF complex subunit Mhf2)
- rep1 (MBF transcription factor activator Rep1)
- cig1 (G1/S-specific B-type cyclin Cig1)
- arp5 (Ino80 complex actin-like protein Arp5)
- ssb1 (DNA replication factor A subunit Ssb1)
- rqh1 (RecQ type DNA helicase Rqh1)
- rec6 (meiotic recombination protein Rec6)
- rap1 (telomere-binding protein Rap1)
- rec15 (meiotic recombination protein Rec15)
- sme2 (ncRNA)
- dlc2 (dynein light chain Dlc2)
- clr3 (class 2 histone deacetylase Clr3)
- mhf1 (protein mhf1)
- ade6 (phosphoribosylaminoimidazole carboxylase Ade6)
- fft3 (protein Fft3)
- bqt2 (bouquet formation protein Bqt2)
- nse1 (Smc5-6 complex ubiquitin-protein ligase E3 subunit Nse1)
- rec24 (meiotic recombination protein Rec24)
- rec7 (meiotic recombination protein Rec7)
- rad51 (RecA family recombinase RAD51)
- hhp2 (serine/threonine protein kinase (CK1 family) Hhp2)
- hop1 (synaptonemal complex-associated protein hop1)
- dli1 (meiotic dynein intermediate light chain Dli1/Dil1)
- moa1 (meikin)
- rad55 (DNA recombination mediator, RecA family ATPase Rad55/Rhp55)
- mug20 (protein mug20)
- rec25 (meiotic recombination protein Rec25)
- spo5 (meiotic RNA-binding protein 1)
- rdh54 (ATP-dependent DNA translocase Rdh54)
- rec8 (meiotic cohesin complex kleisin subunit Rec8)
- tel1 (ATM checkpoint kinase)
- rec27 (meiotic recombination protein Rec27)
- swr1 (Swr1 complex histone chaperone module subunit, SNF2 family ATP-dependent chromatin remodeller Swr1)
- kms1 (protein Kms1)
- rlp1 (RecA family ATPase Rlp1)
- hip1 (histone chaperone Hip1)
- rec14 (Ski complex WD repeat subunit Ski8)
- arp8 (Ino80 complex subunit Arp8)
- rec12 (DNA topoisomerase type II (DSB-forming) Rec12/Spo11)
- meu13 (TBPIP family protein)
- rec10 (meiotic recombination protein Rec10)
- sty1 (mitogen-activated protein kinase Sty1)
- dhc1 (dynein heavy chain, minus-end directed microtubule motor Dhc1)
- ssm4 (dynactin microtubule-binding subunit, p150-Glued Ssm4)
- iss10 (protein Iss10)
- fml1 (ATP-dependent 3' to 5' DNA helicase)
- mde2 (protein Mde2)
- atf1 (Atf-CREB family transcription factor Atf1)
- mek1 (meiosis-specific serine/threonine protein kinase)
- dmc1 (RecA family recombinase DMC1)
- swi6 (heterochromatin (HP1) family chromodomain protein Swi6)
- bqt3 (bouquet formation protein Bqt3)
- hhp1 (serine/threonine protein kinase (CK1 family) Hhp1)
- pli1 (SUMO E3 ligase Pli1)
- crs1 (cyclin Crs1)
- swc2 (Swr1 complex histone chaperone module subunit Swc2)
- sws1 (SWIM domain-containing Srs2-interacting protein 1)
- taz1 (telomere length regulator)
- rad17 (RFC-like checkpoint protein Rad17)
- bqt1 (bouquet formation protein Bqt1)
- mcp7 (protein Mcp7)
- clr2 (SHREC complex subunit Clr2)
- rec11 (meiotic cohesin complex STAG protein Rec11)
- bqt4 (integral nuclear inner membrane protein Bqt4)
- dlc1 (dynein light chain Dlc1)
- clr1 (SHREC complex intermodule linker subunit Clr1)
- pat1 (serine/threonine protein kinase Ran1/Pat1)
- rti1 (DNA repair and recombination protein)
- mre11 (Mre11 nuclease)
- tht2 (karyogamy protein Tht2)
- dic1 (meiotic dynein intermediate chain Dic1)
- rdl1 (RAD51D-like protein 1)
- clr4 (histone lysine H3-K9 methyltransferase (Suv39) Clr4)
- mus81 (Holliday junction resolvase subunit Mus81)
- mei4 (DNA-binding forkhead transcription factor, meiotic Mei4)
- swi5 (protein Swi5)
- fbh1 (DNA helicase I, ubiquitin ligase F-box adaptor Fbh1)
- rrp2 (DNA translocase/ SUMO-targeted ubiquitin ligase E3)
- sfr1 (DNA recombination mediator Sfr1)
- ctp1 (CtIP family endonuclease)
- nap1 (histone H2A-H2B chaperone Nap1)
